# BL9197 (BRCC3)

Organism: Homo sapiens
Source: Harmonizome dataset NURSA Protein Complexes
Set type: protein complex
Association: protein-protein complex associations by identification of protein in complex recovered using IP-MS
Measurement: protein complex by immuno-precipitation followed by mass spectrometry

Genes (31):
- ABHD17AP1 (ABHD17A pseudogene 1)
- ACTG2 (actin gamma 2, smooth muscle)
- ARHGAP9 (Rho GTPase activating protein 9)
- CBR1 (carbonyl reductase 1)
- CDH2 (cadherin 2)
- DSG1 (desmoglein 1)
- DSP (desmoplakin)
- EFCAB6 (EF-hand calcium binding domain 6)
- EXOSC2 (exosome component 2)
- HRNR (hornerin)
- HSPA2 (heat shock protein family A (Hsp70) member 2)
- HSPA5 (heat shock protein family A (Hsp70) member 5)
- HSPA6 (heat shock protein family A (Hsp70) member 6)
- JUP (junction plakoglobin)
- NADSYN1 (NAD synthetase 1)
- NIBAN1 (niban apoptosis regulator 1)
- OR13F1 (olfactory receptor family 13 subfamily F member 1)
- PCBP1 (poly(rC) binding protein 1)
- PCMT1 (protein-L-isoaspartate (D-aspartate) O-methyltransferase)
- RBBP7 (RB binding protein 7, chromatin remodeling factor)
- RPL11 (ribosomal protein L11)
- RPLP0 (ribosomal protein lateral stalk subunit P0)
- SYCP2L (synaptonemal complex protein 2 like)
- TAF7 (TATA-box binding protein associated factor 7)
- TOP2A (DNA topoisomerase II alpha)
- TRIM21 (tripartite motif containing 21)
- TUBA3E (tubulin alpha 3e)
- TUBB (tubulin beta class I)
- TUBB2A (tubulin beta 2A class IIa)
- TUBB4B (tubulin beta 4B class IVb)
- TUBB6 (tubulin beta 6 class V)
